Organism: Rattus norvegicus
Source: MSigDB C2, Enrichment Map gene sets
Note: members projected from human orthologs

Genes (10):
- Abi2 (abl-interactor 2)
- Acta1 (actin, alpha 1, skeletal muscle)
- Nck1 (NCK adaptor protein 1)
- Nckap1 (NCK-associated protein 1)
- Ntrk1 (neurotrophic receptor tyrosine kinase 1)
- Pir (pirin)
- Psma7 (proteasome 20S subunit alpha 7)
- Rac1 (Rac family small GTPase 1)
- Wasf1 (WASP family member 1)
- Wasf2 (WASP family member 2)

Pathway: BIOCARTA_ACTINY_PATHWAY
